Organism: Mus musculus
Source: Rat Genome Database disease ontology annotations
Evidence codes: IDA direct assay; IEP expression pattern; IMP mutant phenotype; ISO sequence orthology

Genes annotated directly (18):
- Bax (BCL2-associated X protein): disease progression, ISO PMID:17390059
- Cripto (cripto, EGF-CFC family member): treatment, IDA PMID:20641036
- Ctnnb1 (catenin beta 1): ISO PMID:16822086; ISO from ClinVar PMID:25741868
- H19 (H19, imprinted maternally expressed transcript): ISO PMID:10521301
- Ikzf1 (IKAROS family zinc finger 1): ISO from ClinVar PMID:28492532
- Kras (Kras proto-oncogene, GTPase): ISO from ClinVar PMID:31289513
- Nanog (Nanog homeobox): severity, IEP PMID:20817694
- Nme1 (NME/NM23 nucleoside diphosphate kinase 1): ISO PMID:7518576
- Nme2 (NME/NM23 nucleoside diphosphate kinase 2): ISO PMID:7518576
- Pgm1 (phosphoglucomutase 1): ISO PMID:5259759
- Pgm2 (phosphoglucomutase 2): ISO PMID:5259759
- Pgm3 (phosphoglucomutase 3): ISO PMID:5259759
- Ptprb (protein tyrosine phosphatase receptor type B): IMP PMID:23575676
- Setbp1 (SET binding protein 1): ISO from ClinVar PMID:25741868
- Tert (telomerase reverse transcriptase): ISO PMID:12168080
- Trrap (transformation/transcription domain-associated protein): ISO from ClinVar PMID:25741868
- Tymp (thymidine phosphorylase): ISO PMID:10886088
- Wnt2b (wingless-type MMTV integration siteWNT): ISO PMID:16822086

Genes annotated directly: ISO from ClinVar (20):
Aff1 Arhgef10l Chd2 Creb3l1 Crebbp Ddx6 Erbb4 Etnk1 Flt4 Idh2 Kdr Lats1 Pabpc1 Polq Rabep1 Setd2 Slc45a3 Snd1 Ssxb5 Suz12

Further genes annotated to more specific terms (11):
Max Pitx2 Ep300 Gpc3 Foxo3 Lrp2 Nras Nsd1 Smarcb1 Pik3ca Med12

Disease: teratoma
A germ cell and embryonal cancer that is an encapsulated tumor with tissue or organ components resembling normal derivatives of all three germ layers.
Identifier: DOID:3307
Synonyms: dysembryoma; dysembryomas; teratoid tumor; teratoid tumors; teratomas
Parent terms: is a germ cell and embryonal cancer
Child terms with annotated genes: atypical teratoid rhabdoid tumor (4); malignant teratoma (2); mature teratoma (6); Testicular Teratoma (1)
